Organism: Homo sapiens
Source: miEAA, TransmiR Transcription factors precursor

microRNAs (2):
- hsa-mir-433
- hsa-mir-127

microRNA set: NR3B3
